Organism: Dictyostelium discoideum
Source: Gene Ontology annotations
Aspect: biological process
Evidence codes: ISS sequence or structural similarity

Genes annotated directly (1):
- dgkA: involved in, ISS

Further genes annotated to more specific terms (4):
DDB_G0278621, DDB_G0289839, DDB_G0291354, dgat2

GO term: diacylglycerol metabolic process
The chemical reactions and pathways involving diacylglycerol, a glyceride in which any two of the R groups (positions not specified) are acyl groups while the remaining R group can be either H or an alkyl group.
Identifier: GO:0046339
Synonyms: diacylglycerol metabolism; diglyceride metabolism
Parent terms: is a acylglycerol metabolic process
Child terms with annotated genes: diacylglycerol biosynthetic process (1); diacylglycerol catabolic process (3)
